V1L
Caenorhabditis elegans, Alliance of Genome Resources curated wild-type expression

Seam hypodermal cell, postembryonic blast cell

Identifier: WBbt:0004905
Parent terms: is a seam cell; is a V cell

Genes expressed here (19):
- dpy-19 (C-mannosyltransferase dpy-19): (Nematoda Life Stage, in situ reporter) PMID:11023868
- ceh-20 (Homeobox protein ceh-20): (Nematoda Life Stage, in situ reporter) PMID:15750187
- ceh-13 (Homeobox protein ceh-13): (Nematoda Life Stage, immunohistochemistry) PMID:10068646
- peb-1 (FLYWCH-type zinc finger-containing protein peb-1): (Nematoda Life Stage, immunohistochemistry) PMID:15581870
- lin-14 (Protein lin-14): (Nematoda Life Stage, immunohistochemistry) PMID:2922060; (Nematoda Life Stage, immunohistochemistry) PMID:1916265
- cam-1 (Tyrosine-protein kinase receptor cam-1): (Nematoda Life Stage, in situ reporter) PMID:10476968
- cdh-3 (Cadherin-3): (Nematoda Life Stage, in situ reporter) PMID:9012534
- nhr-25 (Nuclear hormone receptor family member nhr-25): (Nematoda Life Stage, in situ reporter) PMID:10772806
- lin-22 (Helix-loop-helix protein lin-22): (L2 larva Ce, RNA in situ) PMID:29108019
- cki-1 (Cyclin-dependent kinase inhibitor 1): (Nematoda Life Stage, in situ reporter) PMID:9716524
- nhr-168 (Nuclear Hormone Receptor family): (Nematoda Life Stage, in situ reporter) PMID:11997343
- hbl-1 (C2H2-type domain-containing protein;Hunchback-like protein): (Nematoda Life Stage, in situ reporter) PMID:9917360
- ceh-16 (Homeobox protein engrailed-like ceh-16): (Nematoda Life Stage, in situ reporter) PMID:15659483
- egl-18 (Putative transcription factor egl-18): (Nematoda Life Stage, in situ reporter) PMID:23633508
- rnt-1 (Runt-related transcription factor rnt-1): (Nematoda Life Stage, in situ reporter) PMID:16236764
- scc-1 (Sister chromatid cohesion protein 1): (Nematoda Life Stage, immunohistochemistry) PMID:12808038
- cye-1 (G1/S-specific cyclin-E): (Nematoda Life Stage, immunohistochemistry) PMID:12606285
- daf-3 (Smad protein daf-3): (Nematoda Life Stage, in situ reporter) PMID:9334330
- plx-1 (Sema domain-containing protein): (Nematoda Life Stage, in situ reporter) PMID:11959816
